GO term: nuclear lamina
Species: Sus scrofa
Database: Gene Ontology annotations
Description: The fibrous, electron-dense layer lying on the nucleoplasmic side of the inner membrane of a cell nucleus, composed of lamin filaments. The polypeptides of the lamina are thought to be concerned in the dissolution of the nuclear envelope and its re-formation during mitosis. The lamina is composed of lamin A and lamin C filaments cross-linked into an orthogonal lattice, which is attached via lamin B to the inner nuclear membrane through interactions with a lamin B receptor, an IFAP, in the membrane.
Identifier: GO:0005652
Parent terms: is a cellular anatomical structure; part of nuclear envelope; part of nuclear periphery
Child terms with annotated genes: lamin filament (2)
Aspect: cellular component
Evidence codes: IBA biological aspect of ancestor; IEA electronic annotation; ISS sequence or structural similarity

Genes annotated directly (2):
- LMNA (lamin A/C): located in, IEA; ISS | is active in, ISS; IBA
- LMNB1 (lamin B1): is active in, IBA; IEA | located in, IEA

Genes annotated directly: located in, IEA (5):
FAM111B, HLCS, LMNB2, RNF220, SUV39H1

Further genes annotated to more specific terms (1):
LMNTD2
